# L-serine import across plasma membrane

Organism: Canis lupus familiaris
Source: Gene Ontology annotations
Aspect: biological process
Evidence codes: IEA electronic annotation

The directed movement of L-serine into a cell.

Genes annotated directly (1):
- SLC1A4 (solute carrier family 1 member 4): involved in, IEA

Identifier: GO:1903812
Synonyms: L-serine import into cell
Parent terms: is a L-serine transport; is a serine import across plasma membrane; is a L-alpha-amino acid transmembrane transport
